HP_LEYDIG_CELL_NEOPLASIA
Homo sapiens, MSigDB 2026.2.Hs, Human Phenotype Ontology

Leydig cell neoplasia. The presence of a neoplasm of the testis with origin in a Leydig cell. [https://orcid.org/0000-0002-0736-9199]

Exact source: HP:0100618

Members (8):
PRKAR1A, NNT, MC2R, MRAP, STAR, TXNRD2, PDE11A, RBBP7
